GO term: (+)-thujopsene synthase activity
Species: Arabidopsis thaliana
Database: Gene Ontology annotations
Description: Catalysis of the reaction: 2-trans,6-trans-farnesyl diphosphate = (+)-thujopsene + diphosphoric acid.
Identifier: GO:0102879
Parent terms: is a carbon-oxygen lyase activity, acting on phosphates
Aspect: molecular function
Evidence codes: EXP inferred from experiment; IDA direct assay; IEA electronic annotation

Genes annotated directly (2):
- AT5G44630 (Terpenoid cyclases/Protein prenyltransferases superfamily protein): enables, EXP PMID:15918888; IEA
- CYP706A3 (cytochrome P450, family 706, subfamily A, polypeptide 3): enables, IDA PMID:31628167
